# cellular protein catabolic process (GO:0044257)

Organism: Caenorhabditis elegans
Source: WormEnrichr library GO Biological Process AutoRIF Predicted zscore
Set type: genes predicted for the term from their co-expression with genes already linked to it

Genes (200):
aat-5, abts-3, acy-1, aex-3, amt-3, arrd-17, atgp-1, avr-14, B0198.3, bam-2, bug-1, C02B10.3, C11E4.6, C26D10.6, C29H12.6, C46H11.10, cab-1, cah-6, cal-4, camt-1, ccb-1, cdk-14, cdka-1, ceh-18, cest-19,
cfi-1, cha-1, che-12, ckr-2, clh-2, clip-1, cmk-1, cpna-5, ctbp-1, daf-5, dep-1, dgk-1, dgk-5, DH11.5, dlk-1, dmsr-1, dop-5, dyc-1, dyn-1, eat-4, egl-19, egl-2, egl-8, exc-7, exp-2,
F10E7.9, F21D12.3, F28E10.1, F32B5.7, F33G12.6, F42C5.9, F54E4.3, F54G2.1, feh-1, fmil-1, frm-3, frm-8, gar-2, gar-3, gbb-1, gbb-2, glc-3, gnrr-4, gpa-7, gpcp-1, H01G02.3, H10E21.5, hda-4, hif-1, hlh-30,
ida-1, ilcr-1, inx-1, jip-1, jnk-1, jph-1, K05F1.6, K09F5.6, kcc-2, kcnl-1, kin-1, kin-2, kin-29, kin-36, klu-1, lec-3, lev-10, lgc-39, lge-1, lim-9, lin-14, lin-2, M117.1, madd-4, mapk-15,
marc-5, mec-1, mec-2, mfsd-6, mpz-1, nca-2, ncx-4, nep-11, nep-21, nep-26, nfki-1, nhr-1, nhr-3, nhr-40, nlg-1, nlp-8, npr-2, nrsn-1, nrx-1, nssp-60, nssp-70, pde-1, pde-4, pdfr-1, pghm-1,
pitp-1, plc-1, pll-1, plx-2, prhg-1, ptl-1, ptp-1, ptp-3, qui-1, rab-3, rbf-1, rgs-6, rhgf-1, rig-3, rimb-1, rpy-1, sad-1, saeg-1, seb-3, sem-4, shl-1, sipa-1, slo-1, snf-11, sng-1,
snt-1, snt-4, soc-2, sol-1, spv-1, sue-1, syd-1, T12A7.2, T13H5.1, T28D6.4, T28D6.5, tag-180, tax-6, tbc-16, tom-1, tpa-1, trk-1, trp-2, twk-17, ubc-17, unc-1, unc-10, unc-103, unc-104, unc-13,
unc-14, unc-17, unc-18, unc-2, unc-36, unc-41, unc-43, unc-49, unc-53, unc-58, unc-64, unc-7, unc-73, unc-79, unc-80, unc-9, W05H12.1, Y47A7.2, Y54G2A.26, Y64G10A.7, Y97E10AR.1, zag-1, ZC581.9, zfh-2, ZK265.7
